Organism: Xenopus tropicalis
Source: Gene Ontology annotations
Aspect: molecular function
Evidence codes: IEA electronic annotation

Genes annotated directly (2):
- kat2b (K(lysine) acetyltransferase 2B): enables, IEA
- kat2a (K(lysine) acetyltransferase 2A): enables, IEA

GO term: histone H3K9 acetyltransferase activity
Catalysis of the reaction: acetyl-CoA + histone H3 L-lysine (position 9) = CoA + histone H3 N6-acetyl-L-lysine (position 9).
Identifier: GO:0043992
Synonyms: histone acetylase activity (H3-K9 specific); histone acetyltransferase activity (H3-K9 specific); histone H3-K9 acetyltransferase activity; histone lysine N-acetyltransferase activity (H3-K9 specific)
Parent terms: is a histone H3 acetyltransferase activity
